Organism: Mus musculus
Source: miEAA, miRPathDB GO Biological process mature

microRNAs (7):
- mmu-miR-135a-5p
- mmu-miR-3073a-3p
- mmu-miR-133b-3p
- mmu-miR-151-5p
- mmu-miR-186-5p
- mmu-miR-1a-3p
- mmu-miR-135b-5p

microRNA set: cell surface receptor signaling pathway
